# regulation of neurotransmitter receptor activity

Organism: Bos taurus
Source: Gene Ontology annotations
Aspect: biological process
Evidence codes: ISS sequence or structural similarity

Any process that modulates the frequency, rate or extent of neurotransmitter receptor activity. Modulation may be via an effect on ligand affinity, or effector function such as ion selectivity or pore opening/closing in ionotropic receptors.

Genes annotated directly (1):
- LYNX1 (Ly6/neurotoxin 1): involved in, ISS

Further genes annotated to more specific terms (2):
CACNG3, OPRM1

Identifier: GO:0099601
Parent terms: is a regulation of signaling receptor activity
Child terms with annotated genes: regulation of NMDA receptor activity (1); regulation of AMPA receptor activity (1)
